GO0000781 chromosome telomeric region
Mus musculus, miEAA, miRWalk GO mature

microRNAs (14):
- mmu-miR-103-3p
- mmu-miR-124-3p
- mmu-miR-19b-3p
- mmu-miR-7b-5p
- mmu-miR-140-5p
- mmu-miR-17-5p
- mmu-miR-181a-5p
- mmu-miR-15a-5p
- mmu-miR-9-5p
- mmu-miR-149-5p
- mmu-miR-26a-5p
- mmu-miR-24-3p
- mmu-miR-297a-5p
- mmu-miR-340-5p
